GO term: PDZ domain binding
Species: Homo sapiens
Database: Gene Ontology annotations
Description: Binding to a PDZ domain of a protein, a domain found in diverse signaling proteins.
Identifier: GO:0030165
Synonyms: DHR-domain binding; GLGF-domain binding
Parent terms: is a protein domain specific binding
Aspect: molecular function
Evidence codes: EXP inferred from experiment; IDA direct assay; IEA electronic annotation; IPI physical interaction; ISS sequence or structural similarity; NAS non-traceable author statement

Genes annotated directly (54):
- ACOX1 (acyl-CoA oxidase 1): enables, IDA PMID:23209302
- ADAM17 (ADAM metallopeptidase domain 17): enables, IPI with PTPN3 PMID:12207026
- ADRB1 (adrenoceptor beta 1): enables, IPI with UniProtKB:P31016 PMID:11526121; IPI with MAGI2 PMID:11526121
- ARHGAP29 (Rho GTPase activating protein 29): enables, IDA PMID:23209302
- ARHGEF16 (Rho guanine nucleotide exchange factor 16): enables, IPI with TAX1BP3 PMID:21139582
- ATP2B2 (ATPase plasma membrane Ca2+ transporting 2): enables, IDA PMID:11786550
- CADM1 (cell adhesion molecule 1): enables, IEA; ISS PMID:12826663
- CCDC88C (coiled-coil and HOOK domain protein 88C): enables, IEA; ISS PMID:14750955
- CFTR (CF transmembrane conductance regulator): enables, IDA PMID:11707463
- CIT (citron rho-interacting serine/threonine kinase): enables, IDA (has input DLG4) PMID:17474715
- CLCN3 (Cl-/H+ antiporter 3): enables, IDA PMID:12471024
- CLDN16 (claudin 16): enables, IDA PMID:14628289
- CRIM1 (cysteine rich transmembrane BMP regulator 1): enables, IDA PMID:23209302
- CRIPT (CXXC repeat containing interactor of PDZ3 domain): enables, IDA (has input DLG4) PMID:17474715; IEA
- CXADR (CXADR cell adhesion molecule): enables, IPI with MPDZ PMID:15364909
- CXXC4 (CXXC finger protein 4): enables, IPI with DVL1 PMID:11113207; IPI with DVL3 PMID:11113207
- DOCK4 (dedicator of cytokinesis 4): enables, IPI with USH1C PMID:16464467
- F11R (F11 receptor): enables, IPI with TJP2 (occurs in intestinal epithelial cell) PMID:23885123
- FZD1 (frizzled class receptor 1): enables, IPI with DVL1 PMID:19388021; IPI with DVL2 PMID:19388021; IPI with DVL3 PMID:19388021; IEA
- FZD2 (frizzled class receptor 2): enables, IPI with DVL1 PMID:19388021; IPI with DVL2 PMID:19388021; IPI with DVL3 PMID:19388021; IEA
- FZD3 (frizzled class receptor 3): enables, IPI with SDCBP PMID:18256285; IPI with DVL1 PMID:19388021; IPI with DVL2 PMID:19388021; IPI with DVL3 PMID:19388021
- FZD4 (frizzled class receptor 4): enables, IPI with DVL1 PMID:19388021; IPI with DVL2 PMID:19388021; IPI with DVL3 PMID:19388021; IDA PMID:20802536
- FZD7 (frizzled class receptor 7): enables, IPI with SDCBP PMID:18256285; IPI with DVL1 PMID:19388021; IPI with DVL2 PMID:19388021; IPI with DVL3 PMID:19388021; 1 more
- FZD8 (frizzled class receptor 8): enables, IPI with SDCBP PMID:18256285; IEA
- GNG12 (G protein subunit gamma 12): enables, IDA PMID:23209302
- GNG5 (G protein subunit gamma 5): enables, IDA PMID:23209302
- GRIA1 (glutamate ionotropic receptor AMPA type subunit 1): enables, ISS; IEA
- GRID2 (glutamate ionotropic receptor delta type subunit 2): enables, ISS; IEA
- GRM7 (glutamate metabotropic receptor 7): enables, NAS PMID:12052533
- KCNJ4 (potassium inwardly rectifying channel subfamily J member 4): enables, IPI with TAX1BP3 PMID:16855024
- KIF14 (kinesin family member 14): enables, IDA PMID:23209302
- LLGL2 (LLGL scribble cell polarity complex component 2): enables, IPI with PARD6B PMID:12725730
- MAP2K2 (mitogen-activated protein kinase kinase 2): enables, IDA PMID:21615688
- MUC17 (mucin 17, cell surface associated): enables, IPI with PDZK1 PMID:17990980
- NHERF1 (NHERF family PDZ scaffold protein 1): enables, IPI with SLC22A11 PMID:16236806
- NLGN1 (neuroligin 1): enables, IDA (has input DLG4) PMID:17474715
- NSF (N-ethylmaleimide sensitive factor, vesicle fusing ATPase): enables, IPI with RAMP3 PMID:15613468
- PDZK1 (PDZ domain containing 1): enables, IPI with SLC22A11 PMID:16236806; IPI with SLC15A2 PMID:16738539
- PLEKHA1 (pleckstrin homology domain containing A1): enables, IPI with MPDZ PMID:11802782; IPI with PTPN13 PMID:14516276; IPI with SNTG1 PMID:15485858
- PRKN (parkin RBR E3 ubiquitin protein ligase): enables, IPI with LIMK1 PMID:17512523
- PSEN1 (presenilin 1): enables, IPI with MTCH1 PMID:10551805
- PTEN (phosphatase and tensin homolog): enables, IPI with DLG1 PMID:10646847; IPI with MAST2 PMID:10646847; IPI with MAGI2 PMID:10760291
- RAPGEF2 (Rap guanine nucleotide exchange factor 2): enables, IDA PMID:10548487; IDA PMID:11168587; IDA PMID:12391161
- RPS6KA1 (ribosomal protein S6 kinase A1): enables, EXP (has input MAGI1) PMID:29083550; IPI with MAGI1 PMID:29083550
- SDC2 (syndecan 2): enables, IPI with SDCBP PMID:18256285
- SLC22A12 (solute carrier family 22 member 12): enables, IPI with PDZK1 PMID:15304510
- SLC22A4 (solute carrier family 22 member 4): enables, IPI with PDZK1 PMID:15523054; IEA
- SLC22A5 (solute carrier family 22 member 5): enables, IPI with PDZK1 PMID:15523054; IEA
- SNTG2 (syntrophin gamma 2): enables, IPI with NLGN4X PMID:17292328; IPI with NLGN4Y PMID:17292328; IPI with NLGN3 PMID:17292328
- SRR (serine racemase): enables, IPI with PICK1 PMID:16314870
- SSTR2 (somatostatin receptor 2): enables, IPI with SHANK1 PMID:10551867
- TBC1D10A (TBC1 domain family member 10A): enables, IPI with NHERF1 PMID:11285285
- TMEM88 (transmembrane protein 88): enables, ISS (has input DVL1); IEA
- USHBP1 (USH1 protein network component harmonin binding protein 1): enables, IPI with USH1C PMID:11311560

Genes annotated directly: enables, IEA (28):
HCN2, ATP2B4, CACNG3, LNX2, GPR37, LNX1, LPAR2, GRIK2, ADGRB1, CNTNAP4, ACVR2A, LPAR1, SHISA9, ABTB3, LIN7C, NKD1, BAIAP2, SNTB1, PLEKHA2, DMD, SNTA1, MPP3, SLC34A1, TAMALIN, EXOC4,
MUSK, SHISA6, PPFIA1

Genes annotated directly: enables, ISS (6):
- DLG4 (discs large MAGUK scaffold protein 4)
- ERC1 (ELKS/RAB6-interacting/CAST family member 1)
- KIDINS220 (kinase D interacting substrate 220)
- SLC26A6 (solute carrier family 26 member 6)
- SLC9A3 (solute carrier family 9 member A3)
- TGFBR3 (transforming growth factor beta receptor 3)
